testosterone 6-beta-hydroxylase activity (GO:0050649)
Rattus norvegicus, miEAA, GO Annotations indirect mature

microRNAs (1):
- rno-miR-23b-3p
